Organism: Homo sapiens
Source: miEAA, NPInter mature

microRNAs (2):
hsa-miR-3128, hsa-miR-494-3p

microRNA set: GC
